Organism: Caenorhabditis elegans
Source: Gene Ontology annotations
Aspect: biological process
Evidence codes: IBA biological aspect of ancestor

Genes annotated directly (3):
- gpcp-2 (Putative glycerophosphocholine phosphodiesterase GPCPD1 homolog 2): involved in, IBA
- R05D11.9 (Sphingomyelin phosphodiesterase 4): involved in, IBA
- gpcp-1 (Putative glycerophosphocholine phosphodiesterase GPCPD1 homolog 1): involved in, IBA

Further genes annotated to more specific terms (4):
- F37A4.1 (alpha/beta hydrolase)
- ipla-1 (Intracellular phospholipase A1)
- plc-1 (1-phosphatidylinositol 4,5-bisphosphate phosphodiesterase epsilon-1;Phosphoinositide phospholipase C)
- abhd-12 (Serine aminopeptidase S33 domain-containing protein)

GO term: glycerophospholipid catabolic process
The chemical reactions and pathways resulting in the breakdown of glycerophospholipids, any derivative of glycerophosphate that contains at least one O-acyl, O-alkyl, or O-alkenyl group attached to the glycerol residue.
Identifier: GO:0046475
Synonyms: glycerophospholipid breakdown; glycerophospholipid catabolism; glycerophospholipid degradation; phosphoglyceride catabolic process; phosphoglyceride catabolism
Parent terms: is a glycerophospholipid metabolic process; is a phospholipid catabolic process; is a glycerolipid catabolic process
Child terms with annotated genes: phosphatidylserine catabolic process (2); phosphatidylinositol catabolic process (1); phosphatidylcholine catabolic process (1); 1-phosphatidyl-1D-myo-inositol 4,5-bisphosphate catabolic process (1)
